Organism: Gallus gallus
Source: Gene Ontology annotations
Aspect: biological process
Evidence codes: IEA electronic annotation

Genes annotated directly (2):
- ARF1 (ADP ribosylation factor 1): involved in, IEA
- TMED10 (transmembrane p24 trafficking protein 10): involved in, IEA

Further genes annotated to more specific terms (2):
- ARFGAP2 (ADP ribosylation factor GTPase activating protein 2)
- GBF1 (golgi brefeldin A resistant guanine nucleotide exchange factor 1)

GO term: COPI-coated vesicle budding
The evagination of a Golgi membrane, resulting in formation of a COPI-coated vesicle.
Identifier: GO:0035964
Synonyms: COPI vesicle budding
Parent terms: is a vesicle budding from membrane; part of Golgi vesicle transport
Child terms with annotated genes: COPI coating of Golgi vesicle (2)
